PMC7693620-viruses-12-01250.nxml--miR-BF1-3p FOXG1
Homo sapiens, Enrichr library Rummagene transcription factors

Study: PMC7693620
Set type: gene sets mined from supplementary tables of open-access papers
Resource: https://rummagene.com/

Genes (17):
ANKRD26 ATCAY BCKDHB BCL7A DUSP4 GAPVD1 GCC2 HR LYPD1 MKI67 NCCRP1 OOSP2 PAQR8 PPP1R13B RAD23A RANBP2 ZMYND11
